Organism: Mus musculus
Source: NCI-Nature Pathway Interaction Database, Enrichment Map gene sets
Note: members projected from human orthologs

Genes (25):
Atm Camk2b Ccm2 Gadd45a Gadd45b Gadd45g Map2k3 Map2k6 Map3k1 Map3k10 Map3k3 Map3k4 Map3k5 Map3k6 Map3k7 Mapk11 Mapk14 Rac1 Tab1 Tab2 Taok1 Taok3 Traf2 Traf6 Txn1

Pathway: p38 MAPK signaling pathway
